Organism: Homo sapiens
Source: Enrichr library Azimuth 2023
Set type: marker genes of a cell type
Resource: https://azimuth.hubmapconsortium.org/

Genes (9):
- ADAMTS18 (ADAM metallopeptidase with thrombospondin type 1 motif 18)
- CLVS1 (clavesin 1)
- CRB1 (crumbs cell polarity complex component 1)
- FAM184B (family with sequence similarity 184 member B)
- GALNT13 (polypeptide N-acetylgalactosaminyltransferase 13)
- ILDR2 (immunoglobulin like domain containing receptor 2)
- LGR4 (leucine rich repeat containing G protein-coupled receptor 4)
- RP11-89K21.1
- SORCS1 (sortilin related VPS10 domain containing receptor 1)

Set: Fetal Development-L1-Retinal Progenitors And Muller Glia
